# cytoplasm (part 3 of 4)

Organism: Homo sapiens
Source: Harmonizome dataset COMPARTMENTS Curated Protein Localization Evidence Scores
Set type: cellular component
Association: protein-cellular component associations by integrating evidence from manual literature curation
Measurement: association by literature curation

All of the contents of a cell excluding the plasma membrane and nucleus, but including other subcellular structures. (Gene Ontology, GO_0005737)

Genes, continued:
KIF3A, EMP2, TMSB4X, APBB3, WDR4, WDR1, MAGEE1, ACOD1, TRIM56, ATP6V1E2, HSD17B2, HSD17B3, HSD17B7, PARD3, CEP192, CNOT4, DDI2, MRAP, GNL3L, RFC1, CBX7, KDF1, MRPS11, PFKP, APOC2,
APOC3, APOC1, DOCK11, CDH13, CKAP5, ITSN1, MEFV, AFAP1L1, AFAP1L2, SLAIN2, SH2D4A, ARG1, TMEM50B, TMEM50A, ABL2, FASN, HNRNPC, TADA1, SLC11A1, SRA1, GART, GARS1, SC5D, CALB2, AKNAD1,
COX19, FAM20C, CHID1, AHCTF1, ABTB1, F2RL1, POLR3F, POLR3G, POLR3D, POLR3E, POLR3B, POLR3C, POLR3A, POLR3K, POLR3H, GLT1D1, HSPG2, SLC6A17, DEFB4A, HPX, HPD, OAZ2, OAZ3, OAZ1, EEF1G,
EEF1D, ADAM8, SCD, WASH6P, ACO2, SLC32A1, ZNF622, PDXDC1, CAMK2D, CAMK2G, CAMK2A, CAMK2B, ENOX2, JAK2, JAK3, JAK1, PTF1A, PRKDC, PRKD1, PRKD2, PRKD3, KLF5, KLF9, MCTS1, POU1F1,
VPS29, RARS1, PCYT2, PHGDH, OXSM, NOP14, AMOTL1, AMOTL2, EPRS1, IER3IP1, NUP214, EME1, ZMIZ2, DGCR8, NOX1, PGS1, MTRF1, MTFR1, MTFR2, QDPR, TBC1D15, PF4, CACTIN, HSPA1L, PTGIR,
MXI1, SCFD1, GCOM1, DYNC2LI1, AP3M2, CXCR3, PALM, NTAQ1, MAT2A, MAT2B, ARR3, GOLM2, AQP6, AQP2, AAMDC, DSN1, FTH1, COL21A1, KCNS3, TP53BP1, THTPA, GLRX5, CTAG1A, CTAG1B, KLHL7,
KLHL4, MAMDC2, FATE1, IRAG2, TNR, ZFPL1, HCRT, SV2A, SV2C, SV2B, GRB10, HSD17B12, HSD17B14, BMAL1, MYBBP1A, PRKCSH, PLCG2, MT2A, PSMD8, PSMD5, PSMD4, PSMD7, PSMD6, PSMD1, PSMD3,
PSMD2, DHDDS, SPIRE1, SPIRE2, RABGGTB, RABGGTA, PLBD1, CEP350, TUBB, HDAC6, CDT1, CMC4, SRCAP, MAP3K12, PHKB, CTNNA1, TOMM40, TM7SF2, ATP2C2, CERS6, CERS4, CERS5, CERS2, CERS3, CERS1,
EXTL2, EXTL3, ATIC, CTLA4, MAN2A2, MAN2A1, SYN1, NLRC4, COL18A1, EDN1, UBE2L6, TGFA, NOL4L, STON2, RGS14, RGS12, RGS19, PLAT, MZT2A, RNF115, RNF111, GRIN1, NUP98, B2M, PSAP,
NSL1, TIPRL, SMAD9, TRERF1, SMAD6, GOLPH3L, F10, CUEDC2, CNPY3, KERA, HBE1, AP2A2, BRD8, BRD4, BRD7, CH25H, SEH1L, GAB1, CSNK1G2, SRRM1, ARHGAP23, ARHGAP22, ARHGAP20, ARHGAP26, ARHGAP25,
ARHGAP24, ARHGAP29, ARHGAP28, DYNC1LI2, AKR1B10, PKD2, PRKACG, PRKACA, PRKACB, SPG7, NUP160, DAZL, NAIF1, CUX1, CUX2, RND1, CTNNBIP1, DRC3, FNDC4, FNDC5, CNTROB, CITED2, GAL3ST1, BDH2, COIL,
KRT2, INSR, SPTBN1, TFAP2A, RPA1, CHMP2B, CHMP2A, PEDS1-UBE2V1, GRK2, CATSPERZ, HS3ST3A1, YAF2, EIF5A2, UBE2D2, UBE2D3, APOO, CCDC51, NUFIP2, NUFIP1, MBOAT2, MBOAT7, MBOAT4, APBA1, MORC2, COL28A1,
ACBD3, HYLS1, RNF19B, MRPL40, TRIP6, NGF, NEK9, BMX, DHPS, CCDC3, WDHD1, AS3MT, HP, STAB1, AURKA, AURKB, CHN2, CHN1, SKAP2, PITPNB, ZHX2, HS3ST6, HS3ST5, HS3ST2, HS3ST1,
SVIP, PHOSPHO1, ZP2, FBXL3, MANEA, NIPSNAP2, ERMN, ACE, MAGEA11, SLC40A1, CPE, DOC2B, PKLR, TM9SF2, SPATS2L, NGFR, GRIA3, PLA2G4F, PLA2G4E, PLA2G4D, COL11A1, COL11A2, ALDH1L2, SMYD2, ACVR2A,
ACVR2B, OMD, CYBB, CYBA, ARHGAP45, ROR2, ROR1, SFI1, KPNA7, KPNA4, KPNA3, KPNA2, KPNA1, FRS2, GOLT1B, CYP19A1, DOHH, ZMYND10, LIG4, LIG1, BARHL2, CSPG4, TMEM187, TMEM186, PEDS1,
TAF7, TAF6, TAF4, ALAD, ALG9, PDCD5, RIOX2, HDLBP, RPIA, SEC22C, SEC22A, ITPRID2, SCLY, LRATD2, ZNF675, MGST2, MGST3, GMDS, PRSS54, IFIH1, KIF4B, KIF4A, EIF4E3, EIF4E2, ACTR1B,
ACTR1A, MCF2, PRPF3, PIP4K2A, PIP4K2B, ZWINT, RPRM, PRKG2, PDGFRA, ANKRD13C, SMNDC1, AGRN, AGR2, GPAM, EIF4ENIF1, TRIM24, TRIM25, TRIM23, F2R, NTSR1, BAG5, KMO, UTP11, RAP1GAP2, MYL12B,
NAP1L4, TWF1, AGO4, AGO3, FAM120A, MAPK10, MAPK11, MAPK13, FZD2, FZD3, FZD4, FZD5, FZD9, ASH1L, NUP43, PPCS, FUNDC2, TYRO3, AK3, TBCB, SLC24A4, EXOSC1, EXOSC6, EXOSC7, INCENP,
PSMB11, PSMB10, PAOX, SKP2, SKP1, LIMS2, SEC11A, SEC11C, PCYT1A, RGN, CARD8, ABCA12, ARHGEF9, ARHGEF6, ADIRF, AHCY, PARL, HLA-C, HLA-E, SLC9B2, NRBP2, FADS1, FADS2, CMPK2, RAD21,
JPH2, JPH3, JPH4, TYK2, PIK3C2B, PIK3C2G, CEP70, CEP72, CEP78, TPK1, SMG5, DLG5, SMG9, PPEF1, FITM2, POTEI, PNMT, PXT1, SFN, MT1M, MT1H, MT1A, MT1B, STARD5, NAE1,
GXYLT1, NOP58, TRAPPC2L, KIF26A, RHBDF2, CTNND2, NPAS3, NPAS2, HS3ST3B1, SNRNP40, NUF2, ANXA8L1, TIMM10B, UBD, UBB, UBC, RNF220, DAZAP1, FLG2, LACTB, PUM1, COL22A1, NUP88, CIAO2A, NOS1,
LCP2, TESK1, ITPKA, ITPKC, ITPKB, PDE5A, ITPK1, CHAT, ASL, COL5A2, COL5A3, COL5A1, UQCR10, ASAH2, CYP2W1, DHODH, NCAPH, EPN3, EPN2, MIS18A, ZBED3, CD8B, GALNT14, GALNT15, GALNT12,
GALNT13, GALNT10, GALNT11, HARS2, AFG3L2, TAFA1, PIK3R6, PIK3R5, PIK3R3, PIK3R2, PIK3R1, SLC51A, NCAM1, TICAM1, ARL6IP5, MAPK8IP3, PDGFA, PDGFB, PDGFD, RCC2, DGAT1, DGAT2, DSEL, NUP133, NDUFAF2,
PRKAR1A, PRKAR1B, SAR1B, NIPSNAP1, SYTL1, TKT, DNAJB2, ECD, IPPK, TJAP1, RRAS2, AGBL5, AGBL4, AGBL2, PSMA2, PSMA4, PSMA8, SYNRG, AGPAT5, AGPAT4, AGPAT2, AGPAT1, UBR5, NCKAP1, CDC25C,
CDC25B, CDC25A, ACAN, POT1, PIAS4, AP4M1, SMG8, GRWD1, GMIP, AHSA1, TOMM6, TOMM7, GSTO2, MCRS1, TGM2, TGM4, RALA, DBF4B, DNAJB9, DNAJB8, DNAJB1, ERCC6L, DNAJB5, AMDHD1, GRIK3,
ASAH2B, PADI2, PPP1R3C, NSG1, TBXAS1, INPP5D, INPP5E, HOMEZ, COL12A1, CASK, CAST, TTF1, ANXA7, ANXA6, ANXA8, MEST, USH2A, PYGL, PYGM, PFAS, PMS2, GRIP1, GRIP2, MIS12, CDC27,
CDC26, CDC20, KCTD7, SLC38A10, PXN, NEDD4L, BRAF, THY1, MMP16, MMP11, MMACHC, TCN2, ALG13, ALG14, BANF1, PFN1, HSD17B10, FAAP100, GTF2A1, RPE, CALD1, ADGRV1, ACSM2A, ACSM2B, CDC14A,
MEIOB, UCHL1, PPP6R2, PPP6R1, FLNC, NPEPPS, DEPP1, WNT5B, WNT5A, PAIP1, PAPSS1, PAPSS2, TRMT10C, TCF12, SGIP1, KLHL25, POLG, POLE, PSMD9, ATP5F1EP2, CDC23, ZNF641, ZNF394, ACAP2, GALNT8,
GALNT9, GALNT5, GALNT6, GALNT7, GALNT2, GALNT3, KIF11, NLRP5, NLRP4, NLRP1, NLRP3, NLRP2, PSEN2, CNOT9, KIF1B, KIF1C, CACNG8, CACNG3, NSFL1C, LAS1L, SLC25A25, POGLUT2, PSTPIP1, SGK2, MAP4K2,
TRIM71, NEFL, PSAT1, SPINT2, MMADHC, KHK, PPIP5K2, STAG2, STAG1, ASMTL, SSPN, NELFB, NELFA, GPRASP2, APOA1, VPREB3, XPO5, XPO4, GIT1, SESN2, OPHN1, MYRIP, QTRT2, DPY30, PDE8A,
PDE8B, CCDC90B, TCF3, AFP, MDN1, AMPD3, AMPD2, AMPD1, TET3, MMRN1, CSTB, CD36, TOPORS, SUCO, ACAD8, ACAD9, GALE, CSNK2B, IGFN1, RBP4, G6PC3, G6PC2, RHOV, RHOU, RHOJ,
RHOC, RHOG, RHOD, SMC4, ZNF480, TRAF1, TRAF2, NRSN2, POLR1A, POLR1B, POLR1C, POLR1D, HOXB9, HOXB7, ELL2, CTTN, EIF2S1, EIF2S3, EIF2S2, TPH1, TPH2, DCTPP1, DHRS1, NABP1, NOCT,
HRG, ENG, VKORC1, COL25A1, CYP17A1, PFKFB3, PFKFB2, PFKFB4, ITPA, SCIN, MAP3K8, MAP3K2, MAP3K3, MAP3K1, MAP3K7, MARVELD3, MARVELD2, SETD6, PRSS21, ST8SIA6, ST8SIA4, ST8SIA2, FARS2, NLRX1, MAST2,
WAS, RBFOX2, FARSB, FARSA, TLN1, NTMT1, RNASEL, TOMM22, SDC1, SDC2, SDC3, SDC4, ERAP2, SGCE, IDH3G, TXNDC16, CNDP2, VEGFC, VEGFB, RHEB, COL2A1, PLA2G15, EXOC3, EXOC7, EXOC4,
EXOC5, EXOC8, ANK2, ANK3, CENPO, CENPN, CENPL, CENPK, CENPI, CENPH, CENPE, RAMP3, CENPV, CENPT, CENPQ, MIF4GD, NET1, TRIB1, TRIB2, TRIB3, DHX36, CABIN1, ARSH, MYO9A, EZH2,
ARSK, MCMBP, MDFI, RYR2, SH3GL1, UGGT2, UPP1, LYPLA1, SLC2A10, CAB39L, TENM2, TENM1, TENM4, GAD1, GAD2, ARHGEF25, TDO2, GPAT2, HIC1, ABCA1, HAND1, HARBI1, RTP4, RTP3, ZNF263,
RPH3A, THEMIS, CHPT1, RNF32, INTS9, MYL6, MYL7, MYL4, MYL5, MYL2, MYL3, MYL1, MYL9, MPP7, PALS1, MPP4, GORASP1, SUMF2, SUMF1, SURF1, EFS, PLAAT3, PLXNA1, ASNS, MAP2K3,
MAP2K7, MAP2K6, MAP2K4, BDNF, BORA, GMPR2, CSNK2A2, CSNK2A1, KDM5A, GYS1, GYS2, ETV6, PRPS1, BRPF3, LUZP6, ASS1, SP4, UGCG, THSD1, ZC3H15, XPA, ATG4C, ATG4B, ATG4A, GPT2,
DPYSL4, DPYSL5, DPYSL3, TMC6, APIP, TMC8, KIAA1191, ZAP70, SYNDIG1, VCL, CPLX1, TUBG2, CLCN4, DNAJA2, DNAJA1, DNAJA4, MRPL22, CHD1L, CHML, MYO1E, MYO1B, BCR, CTPS2, CTPS1, LGALS4,
MYO16, MYO10, MID1IP1, TAX1BP1, SLC39A13, SLC39A14, EIF1AX, MICAL2, TERF2, RASSF1, RASSF3, TTC3, CAPG, AVP, MPI, ZFP36L1, ZFP36L2, CORO7, KLHDC8B, LMBRD1, TAS2R16, DBNL, PHPT1, CFAP263, GNPNAT1,
PPP1R7, RRP15, CMTR1, TCAIM, B3GNT4, B3GNT5, B3GNT6, B3GNT7, B3GNT3, B3GNT8, TUFT1, MRPS34, KRT74, TBC1D4, PRKAA2, PRKAA1, ATG16L1, DDX23, DDX28, PARD6G, PARD6B, TIMM8A, TIMM8B, NT5M, TBATA,
NT5E, GNAS, GNAZ, CRYGD, COQ9, COQ6, COQ2, HBD, MUC20, MUC21, HBZ, WWC3, PRPF40A, ACTR3, HIPK3, NAPA, LARP7, COL15A1, CDKN1C, CDKN1B, SLC35B3, EIF1, S100A3, ANKRD11, BRI3BP,
TUSC3, SEC24A, SEC24B, TRIM39-RPP21, NUDCD2, LUM, TIMMDC1, NUDT10, NUDT11, NUDT15, NUDT18, STX8, IFI6, STX5, GNPTG, TCP10L3, TMEM143, KIF2A, KIF2C, KIF2B, KIF23, KIF22, SMURF2, NECAP2, COPG1,
GTPBP4, GTPBP1, GTPBP3, PLK1, SMS, ZBTB33, SMC1A, SGTA, TRIM40, NES, AURKAIP1, MTHFR, LATS1, PHYHIPL, RTN4R, F2, F9, HMGN3, MX2, EFTUD2, FAM89B, PLP2, MAD1L1, NOA1, CCNE2,
CCNE1, GCC1, SYNGR3, CRK, SGO1, SGO2, GPD1L, AOX1, TIMM9, PKN3, CSNK1E, GLIS3, DCP1B, G6PD, SERPINF2, TSSK2, CUBN, MTAP, DIMT1, POLR3GL, EVL, RPS6KA3, RPS6KA4, RPS6KA6, FTCD,
MINPP1, GANAB, ZWILCH, MYL6B, ACTL7A, ETNK2, CA13, LEFTY2, ELK3, ELK4, CEP97, TNS3, COX11, COX17, BET1, MTRES1, TPM4, TPM2, TPM1, TGFBR2, TJP2, RHPN2, TUB, TDRKH, PER2,
KAT7, PRLR, TMEM79, VARS1, RDH11, TDRD9, TDRD1, TDRD7, TDRD6, TDRD5, MBTPS1, EIF4G3, EIF4G1, CD151, CACNB3, CACNB4, TACC3, KIF20A, GNAT1, RPL26L1, ATF5, GPI, SNRNP25, FAM194C, SENP6,
SAMM50, F7, INS, GFPT1, GFPT2, ECHDC1, BSN, BSG, EPS8, TSC22D3, SARDH, EEF1E1, CYP1B1, KNSTRN, IRS1, IRS2, CA7, ARSI, CA4, RGL1, AMD1, PMF1, CYP4F12, CYP4F11, IARS1,
AVPR2, DCTD, THRSP, GCKR, NAA16, UBE2M, UBE2A, UBE2C, UBE2Z, NRROS, PDE3A, PDE3B, ASMT, ANKRD17, ANKRD12, CRY2, C16orf89, HAUS7, HAUS2, MYD88, HENMT1, COL26A1, SHPK, ANKRD34A, TOMM70,
UNC45A, UNC45B, ARHGEF10, ARHGEF15, ARHGEF16, ARHGEF17, ARHGEF18, D2HGDH, PSIP1, MTHFD1L, REL, TRIM72, PRMT2IP, SP7, RBM3, CAD, COA5, COA6, ARSD, ARSF, CEPT1, ARSJ, OGN, ZNF185, SCN5A,
MOAP1, MRE11, TGFB1, TGFB2, TGFB3, MTERF2, VAMP4, CRYL1, SLC23A1, HSPH1, GIMAP8, MYOM3, MYOM2, MYOM1, FBXO2, FBXO3, MYEF2, DNAJC1, CORO1B, WASF2, YWHAZ, GOSR2, HECTD3, FLII, SELENOI,
ARHGAP11A, ARHGAP11B, PGAP1, PGAP2, WLS, TNFSF13, SFXN3, CCT7, CCT5, ASPA, UBE2V2, C1GALT1C1, ATN1, TNIP2, LBR, ACIN1, TFB1M, KHSRP, PHKG1, FANCD2, GRIA2, DOCK3, GRIA1, DOCK6, NEU2,
HMGA1, MLEC, SLC30A8, SLC30A4, SLC30A7, SLC30A6, SLC30A1, SLC30A3, EML1, EIF5B, COPRS, CLCC1, KMT2A, RO60, BATF, CRLS1, RAB3A, MLST8, CEP152, DICER1, CHGA, MSN, MPPE1, COL8A2, COL8A1,
CBLB, PNISR, CYP2U1, LILRB2, FKTN, DNALI1, NOL8, NOL6, DPYS, RCCD1, NUDT3, NUDT4, NUDT5, NUDT7, COL16A1, LARS1, MEF2A, APOA4, APOA2, ARHGAP30, ARHGAP31, ARHGAP32, ARHGAP33, ARHGAP35, ARHGAP36,
ARHGAP39, TTN, SLC15A4, PQBP1, ABCF2, PRKAB2, PRKAB1, SIKE1, PAX2, LRCH3, MBD3L1, PDE7B, DSG3, NRBF2, RALGAPA1, LRRC37B, GARIN2, GHRL, FAM174C, CRMP1, RNF41, ATP5MK, AIFM3, MATK, MUC5B,
UCP3, RAP2C, DAPP1, CCN2, M1AP, RPS19BP1, TKTL2, FAM3C, OSBPL9, OSBPL3, OSBPL6, OSBPL7, TUBB4B, MICOS10, LMO7, LARS2, SHC2, GJB1, GJB2, PSMC3, PSMC6, WT1, CDKN2D, EDEM3, EDEM1,
PERM1, RIPOR1, PHB2, INTU, AGTPBP1, PID1, TIAM1, TIAM2, ATG12, ATG13, GLCE, COLGALT2, TPST2, MCM7, MCM2, PKMYT1, PTGR3, SGPP1, MED7, UST, PACS1, PACS2, RNF168, ZBTB48, MRPL55,
MRPL52, FDX1, PPP1R11, ATXN3, LASP1, MICALL2, EBAG9, MYBPC3, MYBPC2, MYBPC1, SPRY4, UTP15, SLIRP, CCNB2, TCF7L2, GBF1, CASP2, DOLPP1, AKT3, KRT24, UNC13B, DEGS2, CNTNAP2, MAP7D3, MAP7D1,
GLYAT, IRAK2, IRAK3, IRAK1, IRAK4, SMARCD3, TESMIN, SERPINE1, SERPINE2, PDLIM5, PDLIM3, ZDHHC1, ZDHHC2, ZDHHC4, ZDHHC6, ZDHHC9, ZDHHC8, CAPNS1, PPFIA2, PPFIA1, KPNB1, HGS, HGF, HGD, WNT3A,
RAB12, RAB1B, TNNI1, LSM7, LSM2, SLC35G2, COX20, PCDHB4, SEC23A, GAK, PNMA6A, PNMA6B, UGP2, NDST1, NDST2, GFRA3, SLMAP, NBEA, SYDE2, SYDE1, GLUD2, UGT1A8, UGT1A9, UGT1A4, UGT1A7,
UGT1A3, MCEE, CD163, ADIPOQ, C1orf116, MUC2, MUC6, ADRB2, ENOPH1, CXXC4, HOMER3, TRIM10, RCBTB1, WHRN, DDX41, PGAM2, EPS8L1, EPS8L2, BTD, PRELP, CAMP, CROCC, SCGB3A2, TXNDC8, PRMT1,
CD207, XDH, PPBP, DDIT4L, NUP54, PRICKLE2, VEZT, PLIN5, ARPC1A, THAP11, CCN4, FLYWCH1, PTGES, TRIM35, ADM, KALRN, MOCS1, ATP5MJ, ERG28, RHOQ, CD14, RHOF, HEATR1, DEDD, FCGR1BP,
FCGR1A, PLAGL1, MADD, SLC46A1, EPAS1, ADHFE1, SDR9C7, H1-0, FIGNL1, KNG1, ACTG1, ACTG2, GLYR1, NSMAF, SIK2, CEP63, LCLAT1, FBXL2, ARFGAP2, BMF, PEMT, CLTRN, PPP3R1, SCG5, SCG3,
BYSL, SQOR, GIP, GPR162, COLEC12, PAICS, VTA1, AKAP12, AKAP10, TNRC6C, TNRC6B, DEPDC1B, USP21, ADAMTS1, ARHGEF7, ARHGEF4, ARHGEF3, ARHGEF1, TERF2IP, C1orf56, FGD5, FGD4, FGD6, FGD1, FGD3,
FGD2, POLA2, POLA1, CUL4B, SLC6A3, EQTN, NEXN, MAPRE3, NR1H2, ENAH, MED22, MED27, SEPTIN7, YARS1, LAX1, STAM2, ZCCHC2, ZCCHC7, ARID3A, NECAB1, RAE1, ST13, AKT1S1, TXLNB, PLEC,
PLEK, SPOCK1, BTN3A3, YTHDC2, GRHL1, GCLC, SEC23IP, PKDCC, CSRP3, DTL, RAP1GDS1, RBM17, RBM19, ALB, RELL1, ARAP3, ARAP2, CYB5R1, MLLT10, CD99, DEFB103B, DEFB103A, SOX8, SOX4, TGOLN2,
MALL, CD4, CD9, NUSAP1, MAS1L, COL20A1, RYR3, GOLGA1, GOLGA7, ENPP3, DNM3, RAD23A, SACM1L, TIMM22, SLC33A1, ELF2, LDHD, SLFN11, CFL2, PLEKHG2, PLEKHG5, COL7A1, LAPTM5, STK40, COL4A6,
COL4A5, COL4A4, COL4A3, COL4A2, COL4A1, HIBCH, MCF2L, MCM10, LRGUK, ATP6V0E1, ATP6V0E2, XPNPEP1, GGCX, LHCGR, GJA1, QPRT, FAM32A, CADPS, PSMA6, SRSF5, CISD1, INTS13, MTRF1L, SRF, SRM,
EIF2AK4, TIMCC, PLAUR, PIGF, PIGL, PIGM, PIGN, PIGO, PIGQ, PIGW, PIGX, COL19A1, NHP2, HNF4A, WEE2, AKAP5, AKAP1, TUBE1, CETN3, PCLO, UCK1, UCK2, DNAJC6, DNAJC3, SORT1,
GOSR1, SPAG17, ATP6V1B1, ACR, ME1, TAOK1, NSMCE1, ARHGDIA, TOP1MT, CES1, CES2, SHC3, FPR1, CDC16, IMMP1L, CYP26C1, VPS45, PPP1R15A, ST8SIA3, GBE1, GASK1B, HHEX, CPED1, AAK1, SNRPA,
ZDHHC15, ZDHHC14, ZDHHC11, ZDHHC13, ZDHHC12, PRKAG1, PRKAG3, PRKAG2, ZDHHC19, ZDHHC18, NCAN, ZNF174, REG3A, SULT4A1, HINT2, HINT3, OR2A4, COL10A1, E2F4, E2F3, HDC, ARFGAP1, GPR161, SLX4, ZNF436,
RALGDS, TRIO, TXLNG, TXLNA, FEZ1, RAB4B, ACOT6, ACOT2, ACOT1, RBBP9, SECTM1, GSPT2, TOLLIP, PPP2R5B, NAMPT, CAPN14, CAPN10, SLC35D2, COX7B, COX7C, MPRIP, THUMPD3, AFDN, MLLT1, SYNJ1,
SYNJ2, CDC6, CDC7, TMEM98, REG4, ACHE, GDA, RC3H2, ISG15, MAP1LC3C, CENPS, DYNC2I2, EIF4A2, TLE1, TNFSF13B, TFPT, SLC25A16, SLC25A14, DEFB1, COX6B1, STAM, VEGFD, IRF3, IRF2, IRF4,
IRF9, IRF8, DDX19A, ITK, PYDC1, RAB15, DMTF1, ISOC2, WASL, RHOBTB2, RHOBTB1, INO80B, CYP2F1, GCAT, DSG1, MAS1LP1, GAPDHS, AGK, MAX, COL11A2P1, COL1A1, UTP20, NPHP4, CD44, FAR2,
PAK4, MFSD2A, ARGLU1, GAS2, WASHC2A, GKAP1, SH3PXD2B, CHPF2, FYB1, OLA1, COL6A3, CUL5, CUL1, CUL2, ARHGAP8, ARHGAP9, ARHGAP6, MRPL1, CD79B, CD79A, GFUS, IDO1, HOXC6, UROC1, POLR2E,
POLR2F, POLR2C, POLR2L, POLR2H, POLR2K, MSX1, SIN3A, TAB3, TAB2, TAB1, EEF2K, MIB1, CXCL14, LRIT1, UACA, ZIC3, ING3, ZNF638, MEX3D, MEX3B, BTRC, MTMR7, MTMR6, MTMR4, MTMR1,
SACS, TACSTD2, FARP1, DEPDC7, STXBP5, STXBP4, CDK5, SUPT3H, PRKCG, PPIL2, CCDC91, SETDB1, SYK, PHKA1, PHKA2, FAM162A, RABEP2, DTX4, CMAHP, CENPC, CENPA, CENPP, TLR2, TLR8, TLR9,
TFE3, UBXN4, UBXN7, TFEC, SSBP1, SSBP2, ERRFI1, HBQ1, COL23A1, FBXW11, RPH3AL, GZMB, MYH11, PIK3AP1, PGD, PDE1C, PDE1A, IVNS1ABP, GHRHR, MAPDA, RANBP2, TSPO, SSNA1, SLC9A8, PLCB2,
PLCB3, PLCB4, MSMO1, A2M, TMEM38A, TMEM38B, BDP1, FAH, LZTS1, TLCD3B, MNAT1, RARS2, DUS2, IWS1, L2HGDH, LECT2, TIMM13, BPHL, MARS1, TAF8, CNOT8, CNOT3, CNOT7, CNOT6, GNPDA1,
IRAG1, LRRCC1, CCDC124, DTYMK, PIWIL4, PIWIL2, PIWIL1, KDM4A, DVL1, PSME4, PSME2, PSME3, TOPBP1, GRHPR, NARS2, NAIP, NUP42, GMPR, EXOC3L1, CDS1, CDS2, CDKN2C, CDKN2A, CRIPAK, THG1L,
GSS, CASP10, CACNG2, ATP2B3, ATP2B4, CACNG4, XRN1, AASDHPPT, POLD1, POLD3, NUB1, ID1, OPLAH, ORC5, ORC1, RRBP1, BAK1, SERBP1, PIK3CB, BARX2, SH2B3, SH2B1, TSPO2, FIZ1, THOC7,
PPOX, NLK, PHLDB2, DISP3, BBX, METAP1D, ELOB, ELOC, ST3GAL2, ST3GAL6, WIPF2, WIPF1, RBM44, PPM1B, PPM1A, PPM1L, PPM1K, PLD4, CYP2S1, C9, SH3D19, AP3B2, CD320, BLNK, SOCS6,
SOCS1, SOCS3, PPP2CB, PTN, ABHD10, PTS, ARPC3, ARPC2, ARPC5, CASKIN2, CASKIN1, PGRMC1, POLR1G, STARD8, ARHGAP15, ARHGAP12, ARHGAP10, ARHGAP18, ARHGAP19, RING1, TRIP11, GTF2E2, MGLL, MSH6, MUC3A,
PACSIN1, PACSIN3, COPE, HAL, MOCOS, RAI14, PNPLA3, PHTF2, VCPIP1, DAD1, GDF3, RFXANK, TMEM117, SLC35A3, RBPMS, BEST1, TNPO2, SPA17, METTL1, FDX2, ROPN1, ASZ1, SOAT1, SRGAP1, SRGAP3,
SRGAP2, SMCP, LTV1, GYG1, GYG2, CSF1, CNTN5, UBE2E1, MCM3, CCDC40, CDKL5, IQGAP1, TUBA4A, FIBP, POU2F3, POU2F1, PCCB, PCCA, CARMIL1, SIVA1, KIFAP3, SYT13, SYT11, ATP6V1G2, MVB12B,
MVB12A, COL13A1, GPSM2, AIMP2, AIMP1, ANAPC16, ANAPC11, ANAPC10, SPC25, SPC24, METAP1, METAP2, OSTC, MRAP2, MRPS35, TBC1D1, MRPS31, CCND1, TAF11, TAF10, F5, TRIOBP, F8, HS2ST1, DYNLRB2,
DYNLRB1, ABR, PKHD1, NKAP, CSK, CNOT11, CNOT10, CLOCK, SH3BP5, REP15, UNC119, TAMM41, KAT6A, NGEF, BST2, SERPING1, LY6K, OCLN, TYW1, SPATA24, TCP10L2, SERAC1, THBS4, THBS1, MYL10,
GRAP, GOLM1, HJURP, DOK2, RAB3C, RAB3B, ARMC7, WNT16, RANGRF, HSPA2, HSPA6, HSPA4, PPP2R2A, PPP2R2B, GC, FOXC1, MIOX, TAFAZZIN, SHROOM4, PELI1, PELI3, PELI2, BDKRB1, BDKRB2, RDH5,
RPN2, CYP4F8, PES1, CYP4F3, SAG, TMEM43, ZNF606, NDC80, GCG, GCK, PROZ, PROC, VASP, PAPOLG, CYP51A1, WDR62, ASRGL1, KIF5A, KIF5B, IARS2, USP48, GGTA1P, TPRG1L, VDAC2, VDAC1,
UGT1A10, ACSL6, TRIM39, TPP2, PROX1, EMG1, COMMD4, ZMYM2, ZMYM4, COL3A1, RGMA, DHFR, LPIN2, LPIN3, LPIN1, NUP37, GTF2IRD1, PLCZ1, CNIH4, RLIM, ADD1, CWC22, FMOD, CASZ1, LSM3,
KRT80, TSEN2, STX10, STX18, DPP9, ESCO2, IKBIP, DNAAF1, BCAN, HEYL, RBL2, HEY2, HEY1, TMLHE, BMP10, RHCG, AHNAK2, SEMA4C, SEMA4F, PDS5A, PDS5B, KCNQ1, HOXC11, OTUD5, SPCS2,
SPCS3, ACER1, BNC2, MGAT4A, MGAT4C, MGAT4B, RSU1, UBE4B, SPRY2, PLEKHA3, SEC62, SATB2, PIP5K1B, PIP5K1A, COL24A1, SUGT1, RIPK4, ZIC2, DIP2B, STUB1, CAPN7, CAPN1, HBG2, CDV3, TKFC,
C1GALT1, FKBP4, FKBP6, FKBP2, FKBP9, C9orf78, AK7, AK5, PANK1, GPX8, PARVA, OPRM1, TUBGCP2, MCFD2, ST6GALNAC4, ST6GALNAC2, AVPR1B, AVPR1A, HPS5, HPS3, ROPN1L, NCKIPSD, ARID1B, YIPF1, YIPF2,
YIPF4, YIPF6, SUDS3, MRTFA, SAPCD2, EIF4H, EIF4B, PI4KA, SND1, KY, USP5, BGN, PSPH, FAM13B, FAM13A, OTOF, PTH1R, DDC, DARS2, APH1B, PLG, PDE4B, PDE4C, PDE4D, ALDOC,
ALDOB, TMOD1, HBG1, CD2AP, CPS1, BET1L, BTBD3, VCAN, C6orf47, SELE, UBE2Q2, CHST8, SEZ6L, PHACTR4, OGFR, ERGIC3, GSDMB, PTPN18, TRAPPC6A, TRAPPC6B, RPL36AL, GALNTL5, GALNTL6, TDH, LRRC26,
GCNT7, GCNT2P1, TAGLN, BBOF1, SEC61A2, GOLGA8H, GOLGA8A, GOLGA8B, PTPMT1, SLC36A2, GGA3, BEX5, BEX4, BEX2, TSPY1, MTCH2, SYT5, HSFX2, TTC28, SORBS1, FKBP15, UBE2J1, FKBP10, FKBP11, GHITM
